# Loxl3

Organism: Mus musculus
Source: miEAA, miRTarBase mature

microRNAs (21):
mmu-miR-1b-5p mmu-miR-297b-3p mmu-miR-329-3p mmu-miR-362-3p mmu-miR-362-5p mmu-miR-466a-3p mmu-miR-466b-3p mmu-miR-466c-3p mmu-miR-466d-3p mmu-miR-466e-3p mmu-miR-466f-3p mmu-miR-466i-3p mmu-miR-466m-3p mmu-miR-466n-3p mmu-miR-466o-3p mmu-miR-466p-3p mmu-miR-467f mmu-miR-467g mmu-miR-501-5p mmu-miR-669f-3p mmu-miR-669m-3p
